Prochlorococcus marinus str. MIT 9211: curated Gene Ontology annotations
Source: UniProt-GOA
Evidence codes: ISS sequence or structural similarity

transaldolase activity (molecular function, GO:0004801)
- tal (Transaldolase): enables, ISS
